# cortical cytoskeleton organization (GO:0030865)

Organism: Drosophila melanogaster
Source: FlyEnrichr library GO Biological Process 2018
Set type: genes annotated to a Gene Ontology biological process

Genes (37):
btsz, brp, Rac1, Elp3, Abi, Cyfip, Rbp, shi, Rab3-GEF, Arpc2, SCAR, loco, Rho1, RhoL, Moe, Pi3K68D, CG30183, Slik, Arpc4, Apc2, mtm, sktl, Srpk79D, shot, moody,
Galphao, Rab3, Hem, Sbf, RhoGAP100F, Rab21, cv-c, l(2)gl, Galphai, Cdc42, Rab11, scra
